LATE-ONSET MYASTHENIA GRAVIS
Homo sapiens, Enrichr library GWAS Catalog 2025

Set type: genes mapped to variants associated with a trait
Resource: https://www.ebi.ac.uk/gwas

Genes (11):
- CDH6 (cadherin 6)
- GMDS (GDP-mannose 4,6-dehydratase)
- HLA-A (major histocompatibility complex, class I, A)
- HLA-DQA1 (major histocompatibility complex, class II, DQ alpha 1)
- HLA-DQB1 (major histocompatibility complex, class II, DQ beta 1)
- HLA-DRB1 (major histocompatibility complex, class II, DR beta 1)
- MSC (musculin)
- PTPN22 (protein tyrosine phosphatase non-receptor type 22)
- RBBP8 (RB binding protein 8, endonuclease)
- SEMA5A (semaphorin 5A)
- ZBTB10 (zinc finger and BTB domain containing 10)
